Organism: Sus scrofa
Source: Gene Ontology annotations
Aspect: molecular function
Evidence codes: IBA biological aspect of ancestor; IDA direct assay; IEA electronic annotation; ISS sequence or structural similarity

Genes annotated directly (1):
- MIOX: enables, IDA PMID:11716759; IEA; IBA; ISS

GO term: inositol oxygenase activity
Catalysis of the reaction: myo-inositol + O2 = D-glucuronate + H2O + H+.
Identifier: GO:0050113
Synonyms: myo-inositol oxygenase activity
Parent terms: is a monooxygenase activity; is a oxidoreductase activity, acting on single donors with incorporation of molecular oxygen
